Gene list: PMC2778230__F3
Species: Homo sapiens
Database: Harmonizome dataset PFOCR Pathway Figure Associations 2023
Description: Apoptotic signaling in aging muscles (Pathway Figure Optical Character Recognition, )
Study: PMC2778230
Link: https://pfocr.wikipathways.org/figures/PMC2778230__F3.html
Set type: pathway

Genes (8):
- ID2 (inhibitor of DNA binding 2)
- BAX (BCL2 associated X, apoptosis regulator)
- XIAP (X-linked inhibitor of apoptosis)
- FADD (Fas associated via death domain)
- APAF1 (apoptotic peptidase activating factor 1)
- ENDOG (endonuclease G)
- BID (BH3 interacting domain death agonist)
- TRADD (TNFRSF1A associated via death domain)
